Organism: Homo sapiens
Source: Harmonizome dataset GO Biological Process Annotations 2023
Set type: biological process
Association: gene-biological process associations from curated gene annotations
Measurement: association by literature curation

Genes (11):
- MAPK1 (mitogen-activated protein kinase 1)
- NEDD4 (NEDD4 E3 ubiquitin protein ligase)
- PGR (progesterone receptor)
- PHB1 (prohibitin 1)
- SRC (SRC proto-oncogene, non-receptor tyrosine kinase)
- TRERF1 (transcriptional regulating factor 1)
- UBE3A (ubiquitin protein ligase E3A)
- UBR5 (ubiquitin protein ligase E3 component n-recognin 5)
- WBP2 (WW domain binding protein 2)
- YAP1 (Yes1 associated transcriptional regulator)
- ZDHHC7 (zDHHC palmitoyltransferase 7)

Gene list: progesterone receptor signaling pathway
Any series of molecular signals generated as a consequence of a progesterone binding to its receptor. (Gene Ontology, GO_0050847)
Link: http://amigo.geneontology.org/amigo/term/GO_0050847
